Organism: Homo sapiens
Source: MSigDB 2026.2.Hs, GO biological process

Members (10):
- ANK3 (ankyrin 3)
- CNNM1 (cyclin and CBS domain divalent metal cation transport mediator 1)
- CNNM2 (cyclin and CBS domain divalent metal cation transport mediator 2)
- CNNM3 (cyclin and CBS domain divalent metal cation transport mediator 3)
- CNNM4 (cyclin and CBS domain divalent metal cation transport mediator 4)
- KCNA1 (potassium voltage-gated channel subfamily A member 1)
- PTH (parathyroid hormone)
- SLC41A1 (solute carrier family 41 member 1)
- TMEM94 (transmembrane protein 94)
- TRPM7 (transient receptor potential cation channel subfamily M member 7)

Gene list: GOBP_MAGNESIUM_ION_HOMEOSTASIS
magnesium ion homeostasis
Exact source: GO:0010960
